Gene class: Tissue expression cluster 57: Testis - Spermatogenesis
Species: Homo sapiens
Database: Human Protein Atlas

Genes (322):
AC007325.1, AC023491.2, ACRBP, ACSBG2, ADAD1, ADAM2, ADAM29, ADAM30, AKR1E2, AMMECR1L, ANKAR, ANKRD30B, ANKRD31, ANKRD7, ANTXRL, ARL13A, ASB17, ASB9, ASZ1, AXDND1, BAG5, BANF2, BEND2, BOLL, BPY2,
BPY2B, BPY2C, BRDT, C11orf65, C18orf63, C4orf17, C4orf51, C5orf58, C8orf89, C9orf153, C9orf57, CAGE1, CAPN11, CATSPERD, CATSPERE, CATSPERT, CCDC112, CCDC15, CCDC150, CCDC158, CCDC169, CCDC169-SOHLH2, CCDC178, CCDC192, CCDC38,
CCDC62, CCDC63, CCDC7, CCDC73, CCDC83, CCNH, CCT6B, CD200R1L, CDY1, CEP295NL, CFAP97D1, CNBD1, CNTD1, COIL, CPXCR1, CRISP2, CSNK1A1L, CSNK2A2IP, CSTL1, CT47A12, CTCFL, DAZL, DBF4, DCAF4L2, DCAF8L2,
DCUN1D1, DDX20, DDX4, DDX53, DMRT1, DORIP1, DPPA2, DPPA5, DYRK3, EFCAB3, EFCAB5, EID3, EIF5A2, ENSG00000260342, ENSG00000267618, ENSG00000272297, ENSG00000272980, ENSG00000273291, ENSG00000281613, ENSG00000285772, ENSG00000288635, ENSG00000289722, ENSG00000289809, ENSG00000290217, ENTHD1,
EQTN, ERICH6, FAM153A, FAM170A, FAM194C, FAM209A, FAM209B, FAM217A, FAM236C, FAM236D, FAM47A, FBXO25, FBXO47, FOXR2, GAGE12C, GAGE12D, GAGE12F, GAGE12G, GAGE12H, GAGE12J, GAGE13, GAGE2A, GARIN2, GJA8, GK2,
GLIPR1L1, GLT6D1, GMCL2, GOLGA8S, GTF2A1L, H2AJ, H2AL1Q, H3-5, HERC5, HIGD2B, HORMAD1, HORMAD2, HSF5, HSFY2, IHO1, IL5, INPP4B, INSL3, INTS6, IQCM, KCNU1, KCTD19, KDM4D, KIF4B, KLF11,
KRTAP20-4, L3MBTL4, LCA5L, LDHAL6A, LDHAL6B, LDHC, LIPJ, LOC100288966, LOC112267897, LRRC74A, LRRD1, LUZP4, MAGEB1, MAGEB10, MAGEB16, MAGEB2, MAJIN, MGAT2, MGAT4D, MORC1, MROH2B, MROH5, MS4A6E, NR6A1, NUP155,
NUP210L, NUP35, OOEP, OOSP2, OR14A2, OR4M2-OT1, OR4N2, OR8G5, ORC5, OTUD6A, P3R3URF-PIK3R3, PABPC3, PAGE2B, PAPOLB, PASD1, PCDHB2, PCDHB3, PGK2, PIWIL2, PKD2L2, PKDREJ, PLAAT5, PLSCR2, POM121L2, POTEA,
POTEB3, PP2D1, PPP4R3C, PRKAA1, PRR23A, PSMA8, PSMG1, PTCHD3, RAD21L1, RAD51AP2, RASSF8, RBAK-RBAKDN, RBM44, RBM46, RBMY1A1, RBMY1D, RBMY1F, REDIC1, REXO5, RFPL3, RGSL1, RHOXF2, RNF32, RNFT1, ROPN1,
ROPN1B, SEC22A, SEL1L2, SENP1, SEPTIN10, SEPTIN14, SETD9, SHOC1, SLC25A31, SLC25A52, SLC26A8, SLC2A14, SLC36A3, SLC9B1, SLC9C1, SLCO6A1, SMC1B, SOHLH2, SPAM1, SPATA16, SPATA21, SPATA22, SPATA31C1, SPATA31G1, SPATA4,
SPATA45, SPDYE4, SPESP1, SPMAP2L, SPMIP2, SPMIP4, SPO11, SSMEM1, SSX1, SSX2B, SSX4, ST7L, STAG3, STK31, STPG4, SULT6B1, SUN3, SUV39H2, SWT1, SYCP1, SYCP2, SYCP3, TAS2R1, TDRD1, TDRD12,
TDRD15, TENT5D, TERB1, TERB2, TESMIN, TEX14, TEX47, TKTL1, TKTL2, TMEM217, TMEM225, TMIGD3, TMPRSS12, TOMM20L, TOPAZ1, TPD52L3, TPTE, TRPC5OS, TSPY10, TSPY3, TSPY9, TSPYL6, TTC21A, TTC27, TTLL13,
TXNRD3, UAP1, UBE2L5, UBE2U, USP44, WDR87, XAGE5, XKR3, YY2, ZCWPW1, ZFAND4, ZNF479, ZNF57, ZNF677, ZNF722, ZNF723, ZNF728, ZNF729, ZNF829, ZNF99, ZPBP, ZSWIM2
